GO term: neural retina development
Species: Homo sapiens
Database: Gene Ontology annotations
Description: The progression of the neural retina over time from its initial formation to the mature structure. The neural retina is the part of the retina that contains neurons and photoreceptor cells.
Identifier: GO:0003407
Parent terms: is a animal gross anatomical part developmental process; part of retina development in camera-type eye
Child terms with annotated genes: retina layer formation (19); amacrine cell differentiation (5); retinal bipolar neuron differentiation (1); camera-type eye photoreceptor cell differentiation (13)
Aspect: biological process
Evidence codes: IEA electronic annotation; IEP expression pattern; IMP mutant phenotype; ISS sequence or structural similarity

Genes annotated directly (8):
- SMARCA4 (SWI/SNF related BAF chromatin remodeling complex subunit ATPase 4): involved in, IEP PMID:18816825
- ACTL6A (actin like 6A): involved in, IEP PMID:18816825
- ATOH7 (atonal bHLH transcription factor 7): acts upstream of or within, IMP PMID:21441919 | involved in, IEA
- USP45 (ubiquitin specific peptidase 45): involved in, ISS
- BSG (basigin (Ok blood group)): involved in, ISS
- GPM6A (glycoprotein M6A): involved in, ISS; IEA
- SMARCD3 (SWI/SNF related BAF chromatin remodeling complex subunit D3): involved in, IEP PMID:18816825; IEA
- TGFB2 (transforming growth factor beta 2): involved in, ISS; IEA

Genes annotated directly: involved in, IEA (8):
CASP2 PSEN1 SLC17A8 SLC17A7 PER2 FOS ATP2B4 RPE65

Further genes annotated to more specific terms (32):
- ATP8A2 (ATPase phospholipid transporting 8A2)
- TOPORS (TOP1 binding arginine/serine rich protein, E3 ubiquitin ligase)
- HIPK1 (homeodomain interacting protein kinase 1)
- PROM1 (prominin 1)
- NEUROD4 (neuronal differentiation 4)
- RP1 (RP1 axonemal microtubule associated)
- NRL (neural retina leucine zipper)
- TFAP2A (transcription factor AP-2 alpha)
- CALB1 (calbindin 1)
- TSPAN12 (tetraspanin 12)
- SDK2 (sidekick cell adhesion molecule 2)
- SAMD11 (sterile alpha motif domain containing 11)
- LHX1 (LIM homeobox 1)
- RDH13 (retinol dehydrogenase 13)
- MEGF11 (multiple EGF like domains 11)
- RS1 (retinoschisin 1)
- DSCAM (DS cell adhesion molecule)
- THY1 (Thy-1 cell surface antigen)
- RORB (RAR related orphan receptor B)
- CRB2 (crumbs cell polarity complex component 2)
- TFAP2B (transcription factor AP-2 beta)
- BBS4 (Bardet-Biedl syndrome 4)
- PTPRM (protein tyrosine phosphatase receptor type M)
- PTF1A (pancreas associated transcription factor 1a)
- HIPK2 (homeodomain interacting protein kinase 2)
- FOXN4 (forkhead box N4)
- ZHX2 (zinc fingers and homeoboxes 2)
- SOX8 (SRY-box transcription factor 8)
- NEUROD1 (neuronal differentiation 1)
- SDK1 (sidekick cell adhesion molecule 1)
- SAMD7 (sterile alpha motif domain containing 7)
- SOX9 (SRY-box transcription factor 9)
